# glycogen catabolic process

Organism: Macaca mulatta
Source: Gene Ontology annotations
Aspect: biological process
Evidence codes: IBA biological aspect of ancestor; IEA electronic annotation

The chemical reactions and pathways resulting in the breakdown of glycogen, a polydisperse, highly branched glucan composed of chains of D-glucose residues.

Genes annotated directly (5):
- PYGB (glycogen phosphorylase B): involved in, IEA; IBA
- AGL (amylo-alpha-1, 6-glucosidase, 4-alpha-glucanotransferase): involved in, IEA; IBA
- PYGM (glycogen phosphorylase, muscle associated): involved in, IBA; IEA
- PYGL (glycogen phosphorylase L): involved in, IBA; IEA
- GAA (alpha glucosidase): involved in, IBA; IEA

Genes annotated directly: involved in, IEA (5):
- PGM2 (phosphoglucomutase 2)
- PHKA1 (phosphorylase kinase regulatory subunit alpha 1)
- PHKB (phosphorylase kinase regulatory subunit beta)
- PHKG1 (phosphorylase kinase catalytic subunit gamma 1)
- PHKG2 (phosphorylase kinase catalytic subunit gamma 2)

Further genes annotated to more specific terms (9):
- ATG12 (autophagy related 12)
- ATG3 (autophagy related 3)
- GABARAPL1 (GABA type A receptor associated protein like 1)
- RB1CC1 (RB1 inducible coiled-coil 1)
- WIPI1 (WD repeat domain, phosphoinositide interacting 1)
- WIPI2 (WD repeat domain, phosphoinositide interacting 2)
- ATG2A (autophagy related 2A)
- ATG2B (autophagy related 2B)
- WDR45B (WD repeat domain 45B)

Identifier: GO:0005980
Synonyms: glycogen breakdown; glycogen catabolism; glycogen degradation; glycogenolysis
Parent terms: is a glycogen metabolic process; is a glucan catabolic process
Child terms with annotated genes: glycophagy (10)
